PMC9223656-ijms-23-06454.nxml--Shared Up
Homo sapiens, Enrichr library Rummagene signatures

Study: PMC9223656
Set type: gene sets mined from supplementary tables of open-access papers
Resource: https://rummagene.com/

Labelled up (12):
- AIMP1 (aminoacyl tRNA synthetase complex interacting multifunctional protein 1)
- PDCD5 (programmed cell death 5)
- CMBL (carboxymethylenebutenolidase homolog)
- ACAA1 (acetyl-CoA acyltransferase 1)
- GNG12 (G protein subunit gamma 12)
- IFIT2 (interferon induced protein with tetratricopeptide repeats 2)
- PTEN (phosphatase and tensin homolog)
- MT-CO2 (mitochondrially encoded cytochrome c oxidase II)
- ARHGEF1 (Rho guanine nucleotide exchange factor 1)
- RPS25 (ribosomal protein S25)
- ELOVL1 (ELOVL fatty acid elongase 1)
- XRCC5 (X-ray repair cross complementing 5)
